Organism: Drosophila melanogaster
Source: ChIP-Atlas target genes
Method: ChIP-seq peaks within 1 kb of the transcription start site, averaged over public experiments; at most 1,000 genes are listed

Genes ranked by mean peak score (1000):
ORY, unc-5, TER94, Sar1, Galphai, dco, CG6966, N, THADA, Hers, CG4293, Appl, RpL23A, Vha55, Snx3, mIF2, Tis11, CG12236, fs(1)N, DAAM, lectin-22C, Su(dx), Pomp, CG43711, pan,
Atpalpha, Dlg5, CG4970, CG6621, DPCoAC, CG5180, Galphaq, CG45086, PolI, CG43658, RpS28a, Mgat2, Axn, sgll, CG2993, CG12986, CG13949, CG11050, Tak1, Ubc6, Tlk, Rala, raw, CG12581, CG14903,
Ste12DOR, RFeSP, Lk6, wake, loco, mtd, Tim17b1, RpL41, NaCP60E, Tsp39D, Lac, Drp1, chn, CG42680, ush, CG43844, Spn28Db, bam, CG2059, CG1677, Uba1, bcd, CG31021, CG2246, CG10232,
Socs36E, CG17681, CG8306, PRAS40, px, CG11362, CG13896, CG33465, CG1607, Galk, CG5068, LeuRS-m, Dhc64C, Gug, CG6983, Abl, ey, nxf4, Unc-76, CG16903, CG10177, GstS1, CG17698, Oatp30B, MCU,
Actn3, cnn, Golgin97, lobo, lectin-28C, RpS15, CG4927, Asator, CG34054, l(3)psg2, Dok, Atg5, CG3847, smash, CG9171, Uch-L5, Jarid2, Usp10, Tmem18, Dyb, DUBAI, CG31928, CG7692, RabGGTa, RpL23,
CG13531, Sirup, CG7227, CG6073, CG34130, bel, RpS29, CG7546, sp3, pre-mod(mdg4)-O, pre-mod(mdg4)-N, pre-mod(mdg4)-AA, nemy, Npc2b, RpL34b, CG8132, lace, nudE, CG6707, CG46387, hppy, CG14535, l(2)k10201, Non1, Irk3,
tko, Hrs, modSP, Gnf1, CG5674, jagn, mahj, PTP-ER, PhKgamma, fax, Serinc, mRpL13, CG10602, CG9988, CG10011, CG42662, SNF4Agamma, lin, Pgi, spoon, Usp16-45, Socs16D, CG13917, tun, CG8249,
Hr39, CG31626, Rsbp15, CG4860, for, Fmr1, Prosalpha5, CG10418, nuf, nan, InR, CAHbeta, RYBP, p23, eIF3d1, Lnk, Tpst, CG46311, shot, fal, CG6428, nrv2, CSN6, CycT, Wdr62,
ro, T48, CG43121, CG31729, CG15517, RpL30, step, CG1416, CG8195, GILT2, Ctr1B, Coq2, Svil, Gp150, CG7987, CG44094, CG9902, CG43659, Art7, ome, Mcm7, Hsp70Ba, htk, Brr2, CG10516,
Ltn1, CG9300, cib, hoip, Pka-C1, LysRS, Hecw, Mtmr6, CG32196, shtd, CG6299, CG6294, alpha-Man-IIb, how, CG12054, ATPsynC, nej, regucalcin, CG1492, MED4, Polr2H, CG11247, l(3)80Fg, CG6040, jvl,
eff, Rpp20, COX6B, CG33932, CG18809, Fas1, Ccdc114, MED25, Hs6st, CG18766, CG10898, bys, RpS6, sba, CG31141, Mpcp2, CG43246, Taf4, Mat1, inc, CG14795, icln, RhoGAP54D, Pvr, tej,
CG31909, Pof, CG4806, CG33228, CG10171, CG34345, spag, DnaJ-60, CG42568, CG2790, CG12851, mtSSB, CG1354, Egfr, CG30289, CG4174, CG13380, l(3)73Ah, CG42354, CG32163, mRpL22, if, chico, Tbc1d15-17, CG11617,
CG42353, pico, Ugt36A1, eIF4G2, CG33111, skd, Nf-YB, Ogdh, CG10462, CG14762, Pglym78, CG11882, Acsl, chif, D19B, CG43293, Fancm, wkd, wgn, Moe, CG5273, CG2082, RhoBTB, Ide, Sgs3,
CG6878, CG33272, Argk2, mdy, Gyf, Rab39, Pdp, CG34033, CG1648, mRpL1, CG9626, CheB93b, RhoU, Naxe, Ufd1, NaPi-III, CG13306, CG9175, cuff, CG13185, TfIIA-S, Pli, DIP-iota, RpL3, CG6693,
CG32107, svr, Rubicon, CG11608, Srrm1, pita, Rpt2, CG13599, CG43693, CG1142, Cog8, CG5359, snRNP-U1-C, gukh, RecQ4, CG9752, Arms, IM18, Eglp1, CG43209, CG10332, Eh, Cf2, CG3008, scramb1,
Syb, Pp1-87B, NANS, Dis3, Rrp5, mRpS16, cg, RpL22, Mfe2, aph-1, Snx21, Slik, Rpn8, psq, fl(2)d, cindr, RpL35, Rab18, CG8611, CG13339, Mhcl, Akt, DCTN3-p24, stil, Ak6,
unc-119, Ssdp, CG7985, Nrg, mRpL2, FoxK, CrebB, CG15877, PIG-Wb, Gk2, fs(1)Yb, CG2701, CG4390, l(2)09851, NFAT, CG2691, Chchd3, Fam92, mRpS11, Ns1, RpL37-1, bark, tgo, Rab26, Pc,
Sgt1, feo, hpo, Ero1L, CG15120, lds, RpS11, CG10445, CG15025, Uba5, alph, CG31041, CG33177, Gga, Sema1a, CG9380, RpS9, CG33703, Snp, ced-6, Camta, alt, CG7655, CG31279, jet,
Jon25Biii, Top2, CG10026, Tsp86D, SelR, CG9018, ACXD, pzg, CG12974, CG30059, CG3358, roh, eIF2Bdelta, CG30414, Nopp140, CG7148, Lk, CG34039, Paip2, Cul1, CG12159, BTBD9, Atg8a, Aps, Teh1,
CG42560, CG42559, Not1, Nt5c, CG31886, EDTP, CG9628, Spt7, CG15814, agt, Ptpmeg2, CG3638, CG4853, UQCR-Q, scra, CG1360, CG18278, mam, Bx, Tsp42Ee, Tsp42Ed, CG10949, Arpc2, CG2924, aqz,
Unc-115a, RN-tre, yki, Gpat4, rdgA, e(r), Mps1, CG7523, smg, CG5087, prage, Adar, CG6023, CG30389, CheA56a, CG30122, pdgy, CG9030, rdx, CG3061, RpL19, CG3776, CG8861, sli, bun,
Rcd5, CG11593, CG13689, pbl, CG8281, pds5, Mppe, msl-1, CG10336, G9a, CG3038, zip, uzip, CG5114, Wdr24, IntS11, Mapmodulin, HisRS, CG6470, Nuak, dia, Rhau, PlexB, CG31798, CG31689,
CG17544, Diedel, CG2310, dikar, CG6429, CG6421, CG5199, Uck, RpS21, Oseg5, CG34290, CG3104, Pss, Nubp2, kra, SecS, Mvl, Kap3, CG34348, CG11964, stwl, Vml, Grp170, Fntb, jbug,
D19A, CG7386, CG7011, tud, par-1, mei-W68, spn-B, Afti, ATPsynE, Men-b, CG6051, Rlb1, Ras85D, PolA1, Rlip, CG8064, CG14312, ec, CG8635, anne, Sxl, JYalpha, Alr, Idh3a, CoRest,
CG42268, prd1, bon, Pus1, HisCl1, fs(1)h, kuk, Keap1, CG6420, CG14244, Atox1, CG9630, Hnf4, CG42788, Raf, CG3919, trx, CG6465, egl, CG6791, CG13560, hay, ana3, CG8839, CG42536,
CG42535, CG34001, dmpd, mys, Tsen34, Trl, Septin1, Mgat4a, Sap-r, CG8818, CG8569, Pop1, Mlc-c, wac, dgo, Prosbeta5, DIP2, CG5065, crok, CG6583, dod, Sans, SCCRO3, CG5913, CG30428,
Rabex-5, CG42724, CG10286, RpL36, Mybbp1A, rho-4, conv, Sps1, Myo31DF, CG6094, Tsp96F, SppL, Tgi, Abp1, CG18343, Gale, Yif1, CG6425, nocte, CG2889, smo, CG17078, CG33502, CG32857, CG32500,
ics, CG10600, P5cr-2, CG5823, Zn72D, Atg13, CG5039, CG4730, RpL21, FucT6, Meltrin, Tctp, SdhC, l(3)72Dn, Tmx3, nmo, Pop4, pr, neb, CG8089, CG7544, sturkopf, Herc4, prtp, pre-mod(mdg4)-Y,
pre-mod(mdg4)-X, pre-mod(mdg4)-W, pre-mod(mdg4)-V, pre-mod(mdg4)-U, pre-mod(mdg4)-E, pre-mod(mdg4)-C, pre-mod(mdg4)-AE, pre-mod(mdg4)-AD, pre-mod(mdg4)-AB, CG33958, RpL5, NAT1, CG17490, Rca1, Pi4KIIalpha, RpL15, Nelf-A, CG3337, Ugt316A1, Sfxn2, CG14322, CycE, Yod1, CG15213, RNASEK,
Eip63E, Rtnl1, goe, jigr1, CG31998, cpo, Ten-m, csw, mip120, cno, RpL17, Mms19, Kat60, Tsc1, GatB, CG3808, CG42340, CG3918, mRpL38, CG11674, CG17230, ppk29, eEF5, Trf2, ASPP,
CG13912, Ssadh, Ziz, Obp28a, GstE12, Tfb5, CG9399, CG31917, Rab35, AdipoR, Pdk, scaf6, Papst2, MED21, robo1, CG9801, Nasp, side-II, milt, jumu, pea, Rcd1, lin-52, CG15771, VhaAC45,
Gnptab, pkaap, crp, Capr, CG31100, CG11980, Zmynd8, Rel, Nmdmc, Mst85C, CG12617, CG12121, Pgant4, Rpn10, Pits, CG40045, esc, CysRS, CG30094, Rilpl, yata, Orc1, ATPsyngamma, scyl, GCS1,
CG1738, CG11756, TpnC73F, Pop5, CaMKII, Pde8, Secp43, ND-B8, PCNA2, CG10366, CG44249, cyp33, CG34194, Ubi-p63E, Strip, Gtpx, CG33217, kuz, B4, pk, Hml, unk, CG2991, sbm, CG13501,
Vha16-1, LanB2, Act42A, Prosbeta3, Letm1, Iru, Ir60b, TfIIEalpha, Ric, Nup205, Eaf, Asph, eas, CG6602, CG15536, Reg-2, Ranbp21, Elys, sktl, CG30286, coro, ATPsynB, CG31637, Rho1, ND-AGGG,
4E-T, twr, CG17883, CG1307, LPCAT, Cirl, CG8642, klar, CG3626, cactin, Pp4-19C, ric8a, shn, Hgsnat, CG4041, mRpL47, Kdm3, CG8176, mnb, CG6788, CG3548, ATPsynF, HP1D3csd, CG9062, CG13220,
Larp4B, RpL36A, Megf8, CG7707, Afg3l2, CG4238, Hsdl2, CG42495, Itpr, Pi3K68D, CG34021, spirit, Trp1, CG12065, trr, mRpL16, ecd, alpha-Man-Ia, CG2909, CG13806, CG11030, porin, Vsp37A, SmydA-3, spdi,
CG13365, sina, mRpL34, Dg, SteXh:CG42398, tant, Jon65Ai, CG3631, Miga, CG1440, Cdc42, Fkbp59, mEFTu1, dgt3, Prosalpha3, cal1, Psf2, Pfdn5, CG33170, CG33169, CG10565, CG17486, CG6479, CG31493, Cdk4,
CG7556, CG7453, ND-49, Ephrin, kis, alc, CG8788, CG44286, Glys, mxc, Larp7, btsz, stl, CycB, pAbp, Ran, Lint-1, CG9003, CG34228, Agpat4, Hacd2, CG1792, Mnat9, Acsx1L, Ndc80,
CG13367, BthD, Mcm6, CG3198, p24-1, Thor, Cpr, gw, CG12290, velo, Sbds, oaf, Zdhhc8, Ubc2, Slh, BCL7-like, Fuca, CG11714, Rh4, GstD11, CG9951, UQCR-11, rnh1, drosha, nod,
wcy, Plc21C, CG4949, Ns3, numb, bocks, CG8312, RpS14b, PMCA, Hcf, pyd, Zip99C, VhaAC39-2, CG34133, hng1, Isha, Spn77Bb, Sgf11, CG32202, CG4199, CkIIalpha-i3, CG9304, obe, Trissin, CG31698

Factor: Ada2b (transcriptional Adaptor 2b)
